epoxide metabolic process
Danio rerio, Gene Ontology annotations

The chemical reactions and pathways involving epoxides, compounds in which an oxygen atom is directly attached to two adjacent or non-adjacent carbon atoms of a carbon chain or ring system; thus cyclic ethers.

Identifier: GO:0097176
Synonyms: epoxide metabolism
Parent terms: is a metabolic process
Aspect: biological process
Evidence codes: IBA biological aspect of ancestor

Genes annotated directly (1):
- ephx5 (epoxide hydrolase 5): involved in, IBA
